# Egr1 (early growth response 1) (part 2 of 2)

Organism: Mus musculus
Source: UniBind robust binding sites
Method: ChIP-seq peaks with a well-placed motif match, within 1000 bases of a transcription start site; from most of the collection's experiments

Genes with a site, most supported first, continued:
ENSMUSG00000114210 ENSMUSG00000118101 Malt1 Oacyl Lman1 Impa2 Tubb6 Afg3l2 Ptpn2 Seh1l Gm26910 4930503L19Rik Stard6 Poli Mbd2 Smad4 Mbd1 Acaa2 ENSMUSG00000088689 Gm23119 Lipg Rpl17 Gm23301 Snord58b Smad7
Haus1 Atp5f1a F830208F22Rik Rbfa Naa12 Txnl4a Slc66a2 ENSMUSG00000097593 Atp9b Zfp236 Gm10524 Gm50419 Cpt1a Lrp5 Kmt5b Chka ENSMUSG00000082848 Tcirg1 Aldh3b1 Ankrd13d Pcx Lrfn4 Rce1 Top6bl Gm54420
Rin1 LOC132660285 Yif1a Sf3b2 Gm50203 4930481A15Rik Cfl1 Rela Sipa1 Malat1 Cdc42ep2 Cdca5 Zfpl1 Snx15 Batf2 Atg2a Cdc42bpg Map4k2 Sf1 ENSMUSG00000079467 Rasgrp2 Prdx5 Trmt112 Esrra Kcnk4
Gpr137 Bad Ppp1r14b Dnajc4 Otub1 Naa40 Rtn3 Nxf1 Tmem179b Taf6l Hnrnpul2 Ttc9c Ubxn1 Scgb1a1 Gm50346 ENSMUSG00000118330 Dagla Sdhaf2 Cpsf7 Vps37c Fam111a Gnaq Rfk Zfand5 Gda
1110059E24Rik Abhd17b Cemip2 Smc5 Ptar1 Tjp2 Pabir1 Zng1 Rfx3 D930032P07Rik Glis3 Cdc37l1 Jak2 Cd274 ENSMUSG00000117964 Il33 Uhrf2 Cstf2t Sgms1 Sgms1os1 Minpp1 Gm54639 Pten Stambpl1 Fas
Ch25h Gm26902 Pank1 Kif20b Hectd2 A330032B11Rik Hhex Gm38345 Exoc6 Myof Noc3l Zfp518a Mir8092 Tm9sf3 Arhgap19 Frat2 Mms19 Ubtd1 Pi4k2a R3hcc1l Got1 Erlin1 Bloc1s2 Scd2 Scd4
Slf2 Mrpl43 Twnk Lzts2 Sfxn3 Poll Dpcd Oga Kcnip2 Hps6 Nolc1 Nfkb2 4833438C02Rik Arl3 Sfxn2 Nt5c2 Pdcd11 Atp5mk Sfr1 Gsto1 Xpnpep1 Add3 Mxi1 Dusp5 Smc3
Gm50402 Pdcd4 Shoc2 Bbip1 Tcf7l2 Casp7 Gm32492 Atrnl1 Eno4 Pdzd8 ENSMUSG00000043623 Fam204a Cacul1 ENSMUSG00000092655 Nanos1 Csf2ra Nmt2 Sec61a2 ENSMUSG00000085818 Upf2 Echdc3 Celf2 Taf3 Pfkfb3 Il15ra
Ankrd16 Fbh1 Mindy3 Pter Vim Plxdc2 ENSMUSG00000086340 Mir7655 Mllt10 Arhgap21 Gm13375 Abi1 Yme1l1 Mastl Spopl Arrdc1 Zmynd19 Nsmf ENSMUSG00000092845 Nelfb Tprn Grin1 Man1b1 Uap1l1 Npdc1
Fut7 Camsap1 Nacc2 Tmem250 Qsox2 Pmpca Entr1 Inpp5e Sec16a 0610009E02Rik Notch1 Med22 Rpl7a Gm23969 Vav2 Brd3os Gm25541 Gm13421 Tsc1 Ak8 Spaca9 Setx Set Zdhhc12 Zer1
Nup188 Dolk Ntmt1 BC005624 Usp20 Gpr107 D330023K18Rik Ass1 Fubp3 Abl1 Gm13427 LOC139307843 Ciz1 Slc25a25 Gm37169 St6galnac4 Cdk9 Mir2861 Mir3960 Stxbp1 ENSMUSG00000085397 Lrsam1 Rpl12 Garnl3 Zbtb43
Hspa5 Rabepk Phf19 ENSMUSG00000083533 Cntrl Rab14 Stom Mrrf Rbm18 ENSMUSG00000081496 Rc3h2 Rabgap1 Zbtb26 Zbtb6 Lhx2 Gm25081 ENSMUSG00000108210 Psmb7 Nr6a1 Arpc5l Golga1 Qtman Zeb2 Zeb2os ENSMUSG00000098566
Acvr2a Epc2 Rbm43 Arl6ip6 Prpf40a Acvr1 Upp2 Baz2b ENSMUSG00000086603 Marchf7 Rbms1 Ifih1 Ttc21b Cers6 Mettl5 ENSMUSG00000085735 Ubr3 Metap1d Sp3os Gpr155 ENSMUSG00000087176 Atf2 Hnrnpa3 Gm24574 Fkbp7
Sestd1 Ube2e3 Cerkl Itprid2 Dnajc10 Zc3h15 Zdhhc5 Clp1 Ypel4 Ube2l6 Slc43a3 Ssrp1 P2rx3 Ptprj Slc39a13 Madd Arhgap1 Zfp408 Ambra1 Chrm4 Dgkz Creb3l1 ENSMUSG00000087018 Slc35c1 Cd82
Accs ENSMUSG00000075020 Traf6 Ldlrad3 Trim44 Fjx1 Slc1a2 Caprin1 Lmo2 Fbxo3 4931422A03Rik Cstf3 Tcp11l1 Eif3m Pax6 Katnbl1 Emc7 Dph6 Gm13972 Thbs1 Gm13986 Eif2ak4 Bub1b Ankrd63 Disp2
Gchfr Dnajc17 Zfyve19 Vps18 Ino80 Chp1 Exd1 Gm25857 Itpka Ltk Mga Gm28042 ENSMUSG00000087458 Jmjd7 Tmem87a Ganc Zfp106 Haus2 Lrrc57 Stard9 AV039307 Ttbk2 Tmem62 ENSMUSG00000105465 Ccndbp1
Ppip5k1 Pdia3 Catsper2 B2m Shf Mir147 Sema6d Secisbp2l Hdc Gabpb1 ENSMUSG00000098024 Trpm7 Itpripl1 Ciao1 Tmem127 Dusp2 Astl Bcl2l11 Gm29010 Slc20a1 Gm56350 Sirpa Idh3b Lzts3 Ddrgk1
Slc4a11 Dnaaf9 Atrn ENSMUSG00000085566 Siglec1 Rnf24 Smox Cds2 Dstn Rrbp1 Snx5 Mgme1 Dtd1 Naa20 Crnkl1 Cfap61 Xrn2 Gm14120 Acss1 E130215H24Rik Abhd12 Nanp Fam110a Srxn1 Tbc1d20
6820408C15Rik Zcchc3 H13 Bcl2l1 Ttll9 Tm9sf4 Asxl1 2500004C02Rik Mapre1 Snta1 Cbfa2t2 E2f1 Chmp4b Raly Mmp24 Ergic3 6430550D23Rik Spag4 Rbm39 Epb41l1 Dlgap4 4930405A21Rik Tgif2 5730471H19Rik Manbal
Src Tti1 Rprd1b Bpi Slc32a1 Gm14204 Gm14205 Actr5 Dhx35 Mafb Top1 Plcg1 Tox2 Oser1 ENSMUSG00000099632 Serinc3 0610039K10Rik Ywhab Sdc4 Snx21 Pcif1 Mmp9 Cd40 Slc35h1 Sulf2
Prex1 Stau1 Znfx1 Zfas1 ENSMUSG00000098430 Kcnb1 1110018N20Rik Rnf114 Ube2v1 ENSMUSG00000092849 Pard6b Mocs3 Dpm1 ENSMUSG00000093752 Zfp217 Mims2 Cass4 Rbm38 Gm20490 Rab22a Ppp4r1l-ps Stx16 Prelid3b Taf4 4921531C22Rik
Lsm14b Osbpl2 Rps21 Mir3091 Arfgap1 Dnajc5 Il7 Gm16685 Snx16 Ythdf3 Fndc3b Tnik Rpl22l1 ENSMUSG00000103827 Mynn Sec62 ENSMUSG00000097786 Gpr160 Skil Zfp639 Mfn1 Actl6a Fxr1 Gm43077 Anxa5
1810062G17Rik Mir7009 Afg2a Nudt6 Spry1 Gm42922 Hspa4l Slc7a11 4930577N17Rik Elf2 Rab33b Gm38160 5031434O11Rik Gm38200 Setd7 Maml3 Gm37170 Nhlrc3 Proser1 Supt20 Spart Rnf13 Pfn2 Siah2 4930593A02Rik
Mbnl1 P2ry1 ENSMUSG00000102564 Tiparp 4931440P22Rik Ccnl1 Gm37305 Gfm1 Lxn Smc4 Trim59 Nmd3 Golim4 Gm37256 Fnip2 4930589L23Rik Tlr2 Tmem131l Fhdc1 ENSMUSG00000074513 Fbxw7 Dclk2 Cd1d1 Mettl25b Isg20l2
Iqgap3 1700113A16Rik Pmf1 Sema4a Lmna Ubqln4 Lamtor2 Arhgef2 ENSMUSG00000093390 Rit1 Msto1 Ash1l Dap3 Rusc1 Fdps ENSMUSG00000105204 Mir92b Krtcap2 Efna1 Efna3 Adam15 Zbtb7b Gm15417 Pygo2 Pbxip1
Adar Ube2q1 4632404H12Rik Atp8b2 Ltap1 Ubap2l Gm53012 Slc39a1 Crtc2 Dennd4b Gatad2b ENSMUSG00000105350 Ints3 Chtop S100a13 S100a1 S100a6 Them4 Tdrkh ENSMUSG00000097515 Gm42463 Pogz Zfp687 ENSMUSG00000085956 Psmd4
Pip5k1a Vps72 Gabpb2 Gm16740 Cdc42se1 Mllt11 Prune1 Rprd2 Aph1a Otud7b Sf3b4 ENSMUSG00000097204 H4c14 Gm38227 ENSMUSG00000087610 Polr3gl Ankrd34a Ankrd35 Pias3 Rnf115 Polr3c Prkab2 Gm5544 Notch2 Gm42819
Phgdh Atp1a1 Slc22a15 Csde1 Magi3 Lrig2 ENSMUSG00000105659 Slc16a1 Mov10 Wdr77 Atp5pb Gm42890 2010016I18Rik Lrif1 Kcna3 Rbm15 Ahcyl1 Gstm5 4933431E20Rik Gnai3 Cyb561d1 Atxn7l2 Sypl2 ENSMUSG00000105961 Sort1
Gm12523 Tmem167b Taf13 Wdr47 Clcc1 Rnpc3 Extl2 Slc30a7 Cdc14a Sass6 Trmt13 Slc72a1 Agl Ptbp2 F3 Gm43823 Abcd3 Arhgap29 Fnbp1l Arln 4933405D12Rik Usp53 Camk2d Larp7 Zgrf1
Neurog2 Tifa Fam241a Gar1 Lef1 Lef1os1 Cyp2u1 ENSMUSG00000097761 Papss1 Ints12 Gstcd Tet2 Gm42567 Cisd2 Ube2d3 4930539J05Rik Nfkb1 Ppp3ca H2az1 ENSMUSG00000105676 Lamtor3 Gm43689 Metap1 Eif4e Mir1956
Tspan5 Stpg2 Pdlim5 Lmo4 Bcl10 Spata1 Gng5 ENSMUSG00000105698 Fubp1 Dnajb4 Zzz3 Rabggtb ENSMUSG00000065463 Gm43400 Acadm Srsf11 Lyn Plag1 Chchd7 Bpnt2 Ubxn2b Plekhf2 Ints8 Dpy19l4 Pdp1
1700123M08Rik Pip4p2 Tmem64 Nbn Cpne3 Ttpa Pnisr Ndufaf4 Mdn1 Rragd Rars2 Orc3 Slc35a1 Zfp292 C9orf72 ENSMUSG00000084828 Aco1 Smu1 Ube2r2 Fam219a Dnai1 Sigmar1 Il11ra1 Dnajb5 Atosb
ENSMUSG00000096974 Atp8b5 Tesk1 Rnf38 Polr1e Fbxo10 Dcaf10 Ccdc180 Nans Rnf20 Smc2 Smc2os Nipsnap3b Abca1 Slc44a1 Fktn Tmem245 ENSMUSG00000085654 Zkscan16 Ptbp3 ENSMUSG00000046145 E130308A19Rik Inip Snx30 Pole3
4933430I17Rik Akna Cdk5rap2 Tle1 C630043F03Rik Kdm4c ENSMUSG00000085482 Ttc39b Psip1 Cntln Rraga Focad ENSMUSG00000054351 Cdkn2b Mysm1 ENSMUSG00000086251 Usp1 Dock7 Atg4c Alg6 Jak1 Ak4 Sgip1 Mier1 Dnai4
Slc35d1 Oma1 Usp24 Dhcr24 Pars2 Tmem59 Tceanc2 Yipf1 Ndc1 Lrp8 Lrp8os3 ENSMUSG00000028612 Cpt2 Scp2 Coa7 Orc1 Prpf38a Nrdc Osbpl9 Cdkn2c Foxd2 Foxd2os Mob3c ENSMUSG00000028698 Ipp
Gpbp1l1 Nasp Prdx1 Mutyh Toe1 Tmem53 Armh1 Ipo13 St3gal3 Kdm4a Hyi Elovl1 Cdc20 Slc2a1 Foxj3 Frg2f1 Hivep3 Nfyc Smap2 Rlf Pabpc4 Macf1 Akirin1 Rragc Gm12905
Pou3f1 ENSMUSG00000098760 Utp11 Fhl3 Mtf1 Yrdc 1110065P20Rik Csf3r Mrps15 Oscp1 Stk40 Thrap3 Adprs Ago3 Ago1 Zmym1 Tmem35b Zcchc17 Snrnp40 Srsf4 Tmem200b Gm50475 Ythdf2 ENSMUSG00000077323 Gm28872
Med18 Atp5if1 Rpa2 Ppp1r8 Wasf2 Map3k6 Tmem222 Tent5b Pigv Arid1a Hmgn2 Dhdds Cd52 Sh3bgrl3 Cep85 Zfp593 Pdik1l Paqr7 Man1c1 Ldlrap1 Maco1 Rsrp1 Syf2 Clic4 ENSMUSG00000081136
Rcan3 Srsf10 Pnrc2 Lypla2 Pithd1 Eloa Asap3 Zfp46 ENSMUSG00000066178 Luzp1 Kdm1a C1qc Ece1 Hp1bp3 Sh2d5 Ddost Pink1 ENSMUSG00000098364 Tmco4 Akr7a5 Slc66a1 Ubr4 Szrd1 ENSMUSG00000048406 Dnajc16
Casp9 Efhd2 Gm29367 Dhrs3 Mtor Tardbp Camta1 Dnajc11 Klhl21 Gm9768 Nol9 Tas1r1 Tnfrsf25 Hes2 Acot7 Gm13645 Kcnab2 Nphp4 Pex10 Faap20 Slc35e2 Mib2 Tmem240 1500002C15Rik Ints11
Cptp Acap3 Pusl1 C1qtnf12 Sdf4 B3galt6 9430015G10Rik Agrn AW011738 Plekhn1 Pex1 Rbm48 Krit1 Ankib1 Dmtf1 Phtf2 Tmem60 Rsbn1l A630072M18Rik Ptpn12 Napepld 5031425E22Rik Kmt2e ENSMUSG00000105987 Snhg26
Hycc1 Klhl7 Cdk5 Slc4a2 Agap3 Nub1 Rheb 1700096K18Rik Selenoi Cenpa Dpysl5 Abhd1 Preb Eif2b4 Snx17 Nrbp1 Gm9970 Gm43809 Gm10463 Uvssa Fam53a ENSMUSG00000097271 Slbp ENSMUSG00000106834 Tmem129
Tacc3 Nelfa Poln Haus3 Gm43458 Tnip2 Add1 Mir7036b Lrpap1 Gm15650 Sh3tc1 Grpel1 2210406O10Rik D5Ertd579e Mrfap1 Zbtb49 Lyar Rab28 Cpeb2 Gm43020 Dhx15 9230114K14Rik Stim2 Pcdh7 4932441J04Rik
Rell1 Tbc1d1 Klf3 ENSMUSG00000097640 ENSMUSG00000106205 Fam114a1 Mir574 Wdr19 Ugdh Smim14 Gm43552 ENSMUSG00000107195 N4bp2 ENSMUSG00000106978 Nsun7 Apbb2 Atp10d Nfxl1 Nipal1 Tec Slain2 ENSMUSG00000052154 Fryl Ociad1 Rasl11b
Kdr Exoc1 Spmap2l Rest Polr2b Noa1 Igfbp7 Uba6 Ythdc1 Grsf1 Dck Ankrd17 Gm9958 Rchy1 Thap6 Uso1 Nup54 Sowahb Septin11 Gm43173 2010109A12Rik Ccni Ccng2 Mrpl1 Bmp2k
Gm9484 Cfap299 Enoph1 Hnrnpdl Sec31a ENSMUSG00000105097 9430085M18Rik Wdfy3 ENSMUSG00000106492 Aff1 Zfp326 Tgfbr3 Btbd8 Gfi1 ENSMUSG00000090030 ENSMUSG00000072769 Crlf2 Ankle2 ENSMUSG00000104970 Fbrsl1 Gm42596 Ddx51 Noc4l Tpst2 Cmklr1
Selplg Coro1c Usp30 Alkbh2 Kctd10 Ube3b Gltp Gm57857 Sppl3 Acads Unc119b Pop5 Rnf10 Dynll1 ENSMUSG00000086368 ENSMUSG00000094377 ENSMUSG00000096243 Rab35 1110006O24Rik Cit Suds3 ENSMUSG00000086047 Taok3 Rfc5 ENSMUSG00000086075
Plbd2 Slc8b1 Drc10 Tpcn1 Ddx54 Rita1 Rasal1 Gm15749 Trafd1 Gm42020 Naa25 Tmem116 Erp29 Acad10 Brap Pheta1 ENSMUSG00000104719 Tctn1 Vps29 Rad9b Arpc3 P2rx7 Anapc5 Kdm2b Orai1
ENSMUSG00000106555 Tmem120b Rhof Setd1b AI480526 Bcl7a Diablo Vps33a Zcchc8 Denr Hip1r Abcb9 Ogfod2 ENSMUSG00000085433 Kmt5a Ddx55 Gtf2h3 Eif2b1 Ccdc92 Zfp664 Gm42838 Scarb1 Ubc Gm10382 Aacs
Chchd2l2 Vkorc1l1 Crcp Asl Rabgef1 Sbds Tyw1 Rcc1l B230377A18Rik Gtf2i Clip2 Gm42884 ENSMUSG00000072573 Mettl27 Abhd11 Gm43372 Bud23 Dnajc30 Tbl2 Bcl7b Baz1b Fzd9 Hip1 Rhbdd2 Tmem120a
Styxl1 Mdh2 Ywhag Ssc4d Orai2 Sh2b2 Plod3 Znhit1 Slc12a9 Epo Gnb2 ENSMUSG00000090873 Fbxo24 Agfg2 Mepce Zcwpw1 Cops6 Cnpy4 Taf6 Lamtor4 Trappc14 6330418K02Rik Fam20c Dnaaf5 ENSMUSG00000086873
Sun1 Gpr146 Micall2 Mafk Snx8 Brat1 Sdk1 Ap5z1 Radil Wipi2 Actb Zfp316 BC030343 Kdelr2 Gm20635 Cyth3 Usp42 Eif2ak1 Arpc1a Arpc1b Pdap1 Bud31 Zkscan5 Zfp655 Rnf6
Cdk8 Pan3 Slc7a1 Ubl3 Hmgb1 Uspl1 Mm2pr Alox5ap Pds5b ENSMUSG00000097321 Rpa3 Umad1 Gm45062 Tmem106b Samtor Mdfic Lsm8 ENSMUSG00000106874 Fam3c Iqub Ndufa5 Asb15 Wasl Gcc1 Snd1
Rbm28 Irf5 Tnpo3 Ahcyl2 Ube2h 1700095J07Rik Zc3hc1 Cep41 Copg2 ENSMUSG00000085321 Lncpint Mkln1 Mkln1os Slc35b4 Wdr91 Fmc1 Luc7l2 Braf Mrps33 Agk Dennd11 Casp2 Fam131b Epha1 Tpk1
Ezh2 Malsu1 Pals2 Cycs 5430402O13Rik Hnrnpa2b1 Cbx3 Skap2 Gm44077 Hoxa4 Hibadh Prr15 Ggct Kbtbd2 ENSMUSG00000108080 Nt5c3 Vmn1r4 Abcg2 Tigd2 Gng12 ENSMUSG00000053442 Serbp1 Gm42889 Krcc1 Mir8112
Rmnd5a Chmp3 ENSMUSG00000107406 Immt Gm44771 St3gal5 Vamp8 Ggcx Capg Tmsb10 Suclg1 Mrpl19 Pole4 Aup1 Htra2 Pcgf1 Rtkn Mob1a Dguok Ankrd53 1700124L16Rik Tex261 Nagk Sfxn5 Alms1
Tprkb Nat8f1 Timcc C87436 1600020E01Rik Mxd1 Snrnp27 Gmcl1 Gm44036 Rab43 Cnbp ENSMUSG00000107798 Rpn1 Eefsec ENSMUSG00000107561 Mcm2 Tpra1 Zxdc Iqsec1 Slc6a6 ENSMUSG00000108574 Nr2c2 Uba3 Frmd4b Shq1
Ppp4r2 Itpr1 Bhlhe40 0610040F04Rik Setd5 Gt(ROSA)26Sor Tada3 Arpc4 Cidec Creld1 Vgll4 Syn2 ENSMUSG00000097486 Raf1 ENSMUSG00000107994 Mbd4 Ift122 Plxnd1 Tmcc1 Rassf4 Hnrnpf ENSMUSG00000042087 Gm43863 Rasgef1a Dcp1b
Erc1 M6pr Gm5112 Necap1 Lpcat3 Eno2 Ptms Mlf2 Cops7a ENSMUSG00000065765 Ing4 Gm44597 Chd4 Mir7045 Mrpl51 Ncapd2 Ltbr Tnfrsf1a 9330179D12Rik Ccnd2 Parp11 ENSMUSG00000056771 Klrb1a Klrb1b Gm44511
ENSMUSG00000107946 2310001H17Rik Etv6 Crebl2 Gprc5a Hebp1 H4c16 Gm43969 H2aj ENSMUSG00000105415 Ptpro Pyroxd1 Cmas Etfrf1 Dnai7 Tm7sf3 Ppfibp1 Sinhcaf Leng1 Gm15929 Leng8 D030047H15Rik Eps8l1 Ppp6r1 Gm44878
Ube2s Zfp524 Fiz1 Gm44973 Zfp865 U2af2 Gm45133 Epn1 Zfp787 Gm45841 Gm36371 Zfp444 Zfp667 Zfp28 Zfp110 Zbtb45 Trim28 Ube2m Lig1 Zswim9 Selenow Bicra Napa Inafm1 Ccdc9
Bbc3 Zc3h4 Arhgap35 Gm44589 Strn4 Fkrp Gng8 ENSMUSG00000108671 Mypop Irf2bp1 Fbxo46 Opa3 ENSMUSG00000089636 Vasp Gm44698 Ercc1 Ercc2 Klc3 Gemin7 Relb Nectin2 Gm16174 Bcl3 Smg9 ENSMUSG00000108360
Cadm4 Rps19 Arhgef1 Pou2f2 Dedd2 ENSMUSG00000108523 Zfp526 Gsk3a Erf Cic Pafah1b3 Lipe 4732471J01Rik Tgfb1 Ccdc97 Egln2 Rab4b Snrpa Actmap Itpkc Coq8b Shkbp1 Sptbn4 Blvrb Sertad1
Prx ENSMUSG00000087371 Pld3 2310022A10Rik Akt2 Map3k10 Zfp607b Dyrk1b Timm50 Supt5 Plekhg2 Pak4 Samd4b Sirt2 Nfkbib Gm44702 Fam98c ENSMUSG00000099098 Psmd8 Yif1b Spint2 Zfp84 Zfp27 Mir7668 Capns1
Hcst Nfkbid ENSMUSG00000109467 Tmem147 Tmem147os Mag Usf2 ENSMUSG00000097750 Lgi4 Gpi1 Gm12758 ENSMUSG00000086526 Garre1 Gpatch1 Zfp507 E130304I02Rik Gm30684 Ccne1 1600014C10Rik ENSMUSG00000108332 Zfp175 Shank1 Vrk3 Zfp473 Atf5
ENSMUSG00000074141 Nup62 Akt1s1 Mir707 Ptov1 Ap2a1 Scaf1 Rras Pih1d1 Aldh16a1 Slc6a21 Trpm4 Ppfia3 Mtag2 Lin7b Gys1 Ruvbl2 Ftl1 ENSMUSG00000110350 Dhdh Bcat2 Ca11 Sphk2 Rpl18 ENSMUSG00000003271
ENSMUSG00000109602 Kdelr1 Emp3 Odad1 Nomo1 Sergef Gtf2h1 Hps5 Ldha Misfa Tmem86a Gm45474 Ptpn5 E2f8 Gm2788 Nipa2 ENSMUSG00000087178 Gm44936 Ube3a E030018B13Rik Klf13 Mphosph10 Mcee Lrrk1 Asb7
Lins1 Mef2a Arrdc4 Gm44686 Chaserr Det1 ENSMUSG00000108791 Fanci Polg ENSMUSG00000108599 Mir9-3hg Ticrr Pex11a Wdr93 Zfp710 ENSMUSG00000108757 Ngrn Man2a2 Crtc3 Wdr73 Nmb Whamm Ramac Tm6sf1 Gm45014
Mex3b ENSMUSG00000109383 Mesd Gm49493 Abhd17c ENSMUSG00000097016 Zfand6 2610206C17Rik Rab38 Fzd4 Tmem126b Pcf11 Ddias Prcp Rsf1 Aamdc Thap12 ENSMUSG00000086477 Wnt11 Dgat2 Arrb1 Gm15635 Xrra1 Spcs2 Pold3
Ppme1 C2cd3 Ucp2 Fam168a Fchsd2 ENSMUSG00000110301 Inppl1 Folr1 Numa1 Xntrpc Rnf121 Xndc1 Nup98 Rhog Trim68 Trim5 Trim12c Fhip1b Gm45885 Rrp8 Ilk Taf10 Snora3 Akip1 Tmem41b
Zfp143 ENSMUSG00000073867 Wee1 Sbf2 Ctr9 Eif4g2 Zbed5-ps Bmal1 Far1 Rras2 Psma1 Snord14a Rps13 Gm44777 Pik3c2a ENSMUSG00000108461 Nucb2 Xylt1 Smg1 4930583K01Rik Itpripl2 Knop1 Iqck Thumpd1 Rexo5
Eri2 Ldaf1 ENSMUSG00000109445 Igsf6 Gga2 Prkcb Lcmt1 Nsmce1 Spns1 Nfatc2ip Gm45141 Rabep2 Sh2b1 Atxn2l Eif3c Gm25579 Cln3 Apobr Il27 Coro1a ENSMUSG00000108382 Gm44824 Mapk3 Ppp4c Aldoa
Kctd13 Mvp AI467606 Cd2bp2 Mylpf Tbc1d10b Zfp771 Itgal Zfp768 Zfp764l1 Zfp688 Srcap 1700008J07Rik Zfp629 Bcl7c Mir762 Orai3 Setd1a Kat8 Fus Itgam ENSMUSG00000108596 Zfp696 Rgs10 Tial1
Gm32816 Inpp5f Mcmbp Plekha1 ENSMUSG00000086108 Pstk Acadsb Ikzf5 Chst15 Gm10584 Oat Fam53b Fgfr2 Ctbp2 Ptpre Glrx3 Lrrc27 Stk32c Gm45328 ENSMUSG00000110115 Zfp511 Tubgcp2 Bet1l Gm45785 Sirt3
Psmd13 Gatd1 Slc25a22 Rplp2 Pnpla2 Cd151 Gm10575 Chid1 Tnfrsf23 Mrgpre Nadsyn1 Ppfia1 Mcemp1 Fcor Gm39121 Map2k7 Gm49320 Snapc2 Gm7461 Gm6410 ENSMUSG00000085573 Rab20 ENSMUSG00000096957 Cars2 Ing1
Arhgef7 Atp11a ENSMUSG00000081951 Grtp1 ENSMUSG00000099338 Upf3a Xkr5 Polb Plat Golga7 Gm45412 Htra4 Plekha2 ENSMUSG00000110148 Tacc1 Gm45237 Letm2 ENSMUSG00000043794 Thap1 Gm45371 Erlin2 Rab11fip1 Ppp2cb Dctn6 Saraf
Tnks ENSMUSG00000054247 Ppp1r3b Gm45469 Prag1 Slc7a2 B430010I23Rik Pcm1 Snx25 Gm15634 Cfap97 Acsl1 Casp3 Primpol Ing2 ENSMUSG00000074357 Cdkn2aip Wwc2 Spcs3 Sap30 Mfap3l ENSMUSG00000109930 Hpf1 Clcn3 ENSMUSG00000045746
Klhl2 Tma16 Naf1 Psd3 Zfp964 Lpar2 Sugp1 Mau2 Slc25a42 Armc6 Sugp2 Homer3 Cope Ddx49 Comp Crtc1 Klhl26 Ell Isyna1 Gm45546 Gdf15 Pgpep1 Ccdc124 Map1s Myo9b
Haus8 Abhd8 Ano8 Gtpbp3 Tmem221 Niban3 Zfp882 Tpm4 Klf2 Eps15l1 Gm45779 Slc35e1 ENSMUSG00000097000 Smim7 Sin3b Large1 Hmox1 Rasd2 Lsm6 Zfp827 Mmaa ENSMUSG00000097174 Otud4 ENSMUSG00000094594 Hhip
Smarca5 Usp38 Inpp4b Noazfp Tbc1d9 ENSMUSG00000074228 Elmod2 Scoc Gipc1 Adgre5 Rfx1 C330011M18Rik Gm26887 Gm37352 Ier2 Calr ENSMUSG00000087685 Syce2 Mast1 ENSMUSG00000118643 Junb Tnpo2 Vps35 Orc6 4921524J17Rik
1700051O22Rik Itfg1 Phkb Lonp2 Adcy7 Cyld Gm6658 Crnde Amfr Bbs2 Mt2 Gm45774 Mt1 Nup93 Herpud1 Gm15890 Psme3ip1 Rspry1 Ccl22 Cx3cl1 Dok4 Ccdc102a Cfap20 Csnk2a2 Ndrg4
Tk2 Cmtm3 Rrad Gm33023 Ciao2b Cbfb ENSMUSG00000064494 Tradd Fbxl8 Hsf4 Tmem208 Fbxl9 Fhod1 Hsd11b2 Ctcf Tsnaxip1 Ranbp10 Edc4 Slc7a6os Prmt7 Smpd3 Utp4 Chtf8 Derpc Vps4a
Gm16208 Cog8 Nip7 Nfat5 Wwp2 Txnl4b Dhx38 Hp Ist1 Ap1g1 Cmtr2 Vac14 Cog4 Sf3b3 St3gal2 Ddx19a Pdpr Glg1 Rfwd3 Mlkl Znrf1 Zfp1 Tmem170 Gabarapl2 Adat1
4933408N05Rik Cmc2 Cenpn Atmin 1700030J22Rik Gcsh Gan Mphosph6 ENSMUSG00000074065 Osgin1 Meak7 6430548M08Rik A330074K22Rik Gse1 1700016A09Rik Zfpm1 Cyba Piezo1 Cdt1 Ankrd11 Tcf25 Def8 Drc4 Nup133 Gm45890
Galnt2 ENSMUSG00000090118 Disc1 Sipa1l2 Tarbp1 Nrp1 Mir1903 Itgb1 Gm32856 Gm10722 Gm11168 Gm10719 Gm10717 Gm17535 Gm10715 Kbtbd3 Aasdhppt Birc3 Ccdc82 Mtmr2 Sesn3 Cwc15 Kdm4d Cep295 Slc36a4
Zfp266 Pin1 Dnmt1 S1pr2 Icam5 Mir1900 Gm47079 Tyk2 Pde4a Keap1 Smarca4 Ldlr ENSMUSG00000097155 Kank2 Dock6 Rab3d Epor Zfp653 Gm16845 Gm49318 Anln Herpud2 Gm29642 Septin7 Eepd1
Vps26b Ncapd3 Aplp2 Fli1 Ets1 Rpusd4 Sir2l1 Hyls1 Pate2 Chek1 Stt3a Gm26787 Ccdc15 Zfp202 Gramd1b Hspa8 Sc5d Thy1 Cbl H2ax ENSMUSG00000105072 Gm48853 Cenatac Bcl9l Ddx6
Kmt2a ENSMUSG00000110773 Mpzl3 Gm48840 Pcsk7 Rnf214 Rexo2 Plet1os Sdhd Timm8b Dlat Dixdc1 Layn Rdx Rab39a Cib2 Idh3a Skic8 Ireb2 Psma4 AY074887 Etfa Rcn2 Imp3 ENSMUSG00000074284
Sin3a Rpp25 Cox5a Arid3b Islr2 1600029O15Rik Bbs4 Hexa Myo9a Senp8 ENSMUSG00000111147 Tle3 Glce Mir5133 Anp32a Cln6 Pias1 Rpl4 Zwilch Map2k1 Tipin Dennd4a Ints14 ENSMUSG00000095738 Clpx
Pdcd7 Spg21 Pif1 Csnk1g1 Trip4 Ppib Dapk2 Usp3 Lactb Rora Mir3109 Bnip2 Gm28731 Rnf111 Rfx7 4930509E16Rik Leo1 Tmod3 Fbxo9 Cilk1 ENSMUSG00000065037 C920006O11Rik Eef1a1 Cdc50a 4930429F24Rik
Phip Ttk Bckdhb Gm36278 Cyb5r4 Nt5e Snhg5 Bcl2a1d Gm37560 Bcl2a1b Gm29094 Tmed3 Morf4l1 Atr 1700065D16Rik Xrn1 ENSMUSG00000097777 Tfdp2 ENSMUSG00000101615 Pxylp1 Spsb4 Nmnat3 Faim Pik3cb Cep70
Gm38327 Armc8 Nck1 Pccb Msl2 Ppp2r3a Amotl2 Cdv3 Nphp3 Gm33054 Atp2c1 Wdr82 Twf2 Parp3 Dcaf1 Mapkapk3 Cish Gm17040 6430571L13Rik Hyal2 Gm9917 Ifrd2 Gm16343 ENSMUSG00000102324 Ip6k1
4930535L15Rik Rnf123 Dag1 Usp4 Klhdc8b Ccdc71 Qrich1 Impdh2 Ndufaf3 ENSMUSG00000103103 Mir191 Dalrd3 Slc25a20 Nckipsd Slc26a6 Shisa5 Trex1 ENSMUSG00000025646 Nme6 ENSMUSG00000070282 Map4 Dhx30 Gm42638 Scap Als2cl
Tmie Pdcd6ip Clasp2 Bcl2a1c Gpd1l Stt3b Cmc1 Gm17399 Ctdspl Gm2415 Gm16295 Vill Plcd1 Dlec1 Myd88 Acaa1a Xylb Csrnp1 ENSMUSG00000111639 Eif1b D830035M03Rik Entpd3 5830454E08Rik Trak1 Sec22c
Ss18l2 Ano10 Abhd5 Tmem42 Gm9856 Gm49323 Fyco1 Ccr1 Usp27x Gm14379 Flicr Ppp1r3f Tfe3 Otud5 Hdac6 Bcor 1810030O07Rik Fundc1 Slc9a7 Usp11 Syn1 Wdr44 Il13ra1 Pgrmc1 Slc25a5
Zbtb33 C1galt1c1 Thoc2 Ocrl Zdhhc9 Rap2c Hprt1 Mospd1 Rbmx Mtm1 Cd99l2 Arhgap4 Hcfc1 Rpl10 ENSMUSG00000015290 Slc10a3 Prkx Tab3 Eif2s3x Pja1 Zmym3 Phka1 Cldn34c1 Cstf2 Timm8a1
BC065397 Tbc1d8b Psmd10 Atg4a Acsl4 Tmem164 Gnl3l Phf8 Hsd17b10 Kdm5c Tspyl2 Acot9 Rps6ka3 Phka2 Cdkl5 Rbbp7 Zrsr2 Prps2
